Organism: Mus musculus
Source: Gene Ontology annotations
Aspect: molecular function
Evidence codes: IBA biological aspect of ancestor; IEA electronic annotation; IMP mutant phenotype; ISO sequence orthology; ISS sequence or structural similarity

Genes annotated directly (1):
- Fh1: enables, IMP PMID:20660115; IMP (has input (S)-malate(2-); has output fumarate(2-)) PMID:23643539; IEA; ISS; 2 more

GO term: fumarate hydratase activity
Catalysis of the reaction: (S)-malate = fumarate + H2O.
Identifier: GO:0004333
Parent terms: is a hydro-lyase activity
